Structure: rest of cerebellum ventricular layer
Species: Mus musculus
Database: Alliance of Genome Resources curated wild-type expression
Identifier: EMAPA:18562
Parent terms: is a cerebellum ventricular layer; part of rest of cerebellum
Aspect: anatomical structure

Genes expressed here (286):
- Arhgef4: (TS23, RNA in situ) PMID:21267068
- Rassf4: (TS23, RNA in situ) PMID:21267068
- Gpc1 (glypican 1): (TS23, RNA in situ) PMID:21267068
- Acot1: (TS23, RNA in situ) PMID:21267068
- Gucy1b1: (TS23, RNA in situ) PMID:21267068
- Rcc2: (TS23, RNA in situ) PMID:21267068
- Pea15a: (TS23, RNA in situ) PMID:21267068
- Ctxn1: (TS23, RNA in situ) PMID:21267068
- Slc1a3: (TS23, RNA in situ) PMID:21267068
- Zcchc7: (TS23, RNA in situ) PMID:21267068
- Neurod1 (neurogenic differentiation 1): (TS23, RNA in situ) PMID:21267068
- Nrarp (Notch-regulated ankyrin repeat protein): (TS23, RNA in situ) PMID:21267068
- Pdlim4: (TS23, RNA in situ) PMID:21267068
- Asf1a: (TS23, RNA in situ) PMID:21267068
- Col4a5: (TS23, RNA in situ) PMID:21267068
- Rpa1 (replication protein A1): (TS23, RNA in situ) PMID:21267068
- Glis3: (TS23, RNA in situ) PMID:21267068
- Mcm2: (TS23, RNA in situ) PMID:21267068
- Cpne2: (TS23, RNA in situ) PMID:21267068
- Arhgap11a: (TS23, RNA in situ) PMID:21267068
- Tmem138: (TS23, RNA in situ) PMID:21267068
- Tcf7l2: (TS23, RNA in situ) PMID:21267068
- Brca1: (TS23, RNA in situ) PMID:21267068
- Nrm: (TS23, RNA in situ) PMID:21267068
- Spata13: (TS23, RNA in situ) PMID:21267068
- Scd3: (TS23, RNA in situ) PMID:21267068
- Psat1: (TS23, RNA in situ) PMID:21267068
- Chrna5: (TS23, RNA in situ) PMID:21267068
- Cd9: (TS23, RNA in situ) PMID:21267068
- Adcyap1r1: (TS23, RNA in situ) PMID:21267068
- Iqsec1: (TS23, RNA in situ) PMID:21267068
- Mir291b (microRNA 291b): (TS23, RNA in situ) PMID:21267068
- Cdca7l: (TS23, RNA in situ) PMID:21267068
- Mir291a: (TS23, RNA in situ) PMID:21267068
- Bicd2: (TS23, RNA in situ) PMID:21267068
- Hs3st1 (heparan sulfate (glucosamine) 3-O-sulfotransferase 1): (TS23, RNA in situ) PMID:21267068
- Socs4 (suppressor of cytokine signaling 4): (TS23, RNA in situ) PMID:21267068
- Pax6: (TS23, RNA in situ) PMID:21267068
- Pax3 (paired box 3): (TS23, RNA in situ) PMID:21267068
- Cx3cl1: (TS23, RNA in situ) PMID:21267068
- Pimreg: (TS23, RNA in situ) PMID:21267068
- Mdga1: (TS23, RNA in situ) PMID:21267068
- Klhl35: (TS23, RNA in situ) PMID:21267068
- Slc35f1: (TS23, RNA in situ) PMID:21267068
- Neo1: (TS23, RNA in situ) PMID:21267068
- Pla2g7: (TS23, RNA in situ) PMID:21267068
- H2ac19: (TS23, RNA in situ) PMID:21267068
- Aldh6a1 (aldehyde dehydrogenase family 6, subfamily A1): (TS23, RNA in situ) PMID:21267068
- Rcn1: (TS23, RNA in situ) PMID:21267068
- Hmga1b: (TS23, RNA in situ) PMID:21267068
- Tfdp2: (TS23, RNA in situ) PMID:21267068
- Dtx4: (TS23, RNA in situ) PMID:21267068
- 2310033P09Rik: (TS23, RNA in situ) PMID:21267068
- Ephb2: (TS23, RNA in situ) PMID:21267068
- Hmga1: (TS23, RNA in situ) PMID:21267068
- Neurod2: (TS23, RNA in situ) PMID:21267068
- Zfp36l1: (TS23, RNA in situ) PMID:21267068
- Fiz1: (TS23, RNA in situ) PMID:21267068
- Serpine2: (TS23, RNA in situ) PMID:21267068
- Pola2: (TS23, RNA in situ) PMID:21267068
- Snx5: (TS23, RNA in situ) PMID:21267068
- Paics: (TS23, RNA in situ) PMID:21267068
- Fgf17 (fibroblast growth factor 17): (TS23, RNA in situ) PMID:21267068
- Nmral1: (TS23, RNA in situ) PMID:21267068
- Plxnb2: (TS23, RNA in situ) PMID:21267068
- Uhrf1: (TS23, RNA in situ) PMID:21267068
- Cachd1: (TS23, RNA in situ) PMID:21267068
- Pnrc2: (TS23, RNA in situ) PMID:21267068
- Firre (functional intergenic repeating RNA element): (TS23, RNA in situ) PMID:21267068
- Mesd: (TS23, RNA in situ) PMID:21267068
- Kitl: (TS23, RNA in situ) PMID:21267068
- Ect2 (epithelial cell transforming 2): (TS23, RNA in situ) PMID:21267068
- Lxn: (TS23, RNA in situ) PMID:21267068
- Urod: (TS23, RNA in situ) PMID:21267068
- Nbl1: (TS23, RNA in situ) PMID:21267068
- Psmg1: (TS23, RNA in situ) PMID:21267068
- Klf15: (TS23, RNA in situ) PMID:21267068
- Mboat1: (TS23, RNA in situ) PMID:21267068
- Mrps27 (mitochondrial ribosomal protein S27): (TS23, RNA in situ) PMID:21267068
- Etv5: (TS23, RNA in situ) PMID:21267068
- Sox9: (TS23, RNA in situ) PMID:21267068
- Sdr42e1: (TS23, RNA in situ) PMID:21267068
- Rasa3: (TS23, RNA in situ) PMID:21267068
- Boc: (TS23, RNA in situ) PMID:21267068
- Hes5: (TS23, RNA in situ) PMID:21267068
- Fabp7: (TS23, RNA in situ) PMID:21267068
- Ttyh1: (TS23, RNA in situ) PMID:21267068
- Psrc1 (proline/serine-rich coiled-coil 1): (TS23, RNA in situ) PMID:21267068
- Cd164: (TS23, RNA in situ) PMID:21267068
- Pgpep1: (TS23, RNA in situ) PMID:21267068
- Dazap2: (TS23, RNA in situ) PMID:21267068
- Ung (uracil DNA glycosylase): (TS23, RNA in situ) PMID:21267068
- Idi1: (TS23, RNA in situ) PMID:21267068
- Nhlh2: (TS23, RNA in situ) PMID:21267068
- Pax2: (TS23, RNA in situ) PMID:21267068
- Hes6: (TS23, RNA in situ) PMID:21267068
- Ano1: (TS23, RNA in situ) PMID:21267068
- Trps1: (TS23, RNA in situ) PMID:21267068
- Sema6a: (TS23, RNA in situ) PMID:21267068
- Dhrs3: (TS23, RNA in situ) PMID:21267068
- Ier5l: (TS23, RNA in situ) PMID:21267068
- Sass6: (TS23, RNA in situ) PMID:21267068
- Ubr5 (ubiquitin protein ligase E3 component n-recognin 5): (TS23, RNA in situ) PMID:21267068
- Ednrb: (TS23, RNA in situ) PMID:21267068
- Hes1: (TS23, RNA in situ) PMID:21267068
- Hmga2: (TS23, RNA in situ) PMID:21267068
- Npc2: (TS23, RNA in situ) PMID:21267068
- Erbb4: (TS23, RNA in situ) PMID:21267068
- Hsd17b4 (hydroxysteroid (17-beta) dehydrogenase 4): (TS23, RNA in situ) PMID:21267068
- Ctso: (TS23, RNA in situ) PMID:21267068
- Pard3b: (TS23, RNA in situ) PMID:21267068
- Cblb: (TS23, RNA in situ) PMID:21267068
- Epdr1: (TS23, RNA in situ) PMID:21267068
- Kif23: (TS23, RNA in situ) PMID:21267068
- Dcc: (TS23, RNA in situ) PMID:21267068
- Chaf1b (chromatin assembly factor 1, subunit B): (TS23, RNA in situ) PMID:21267068
- Zic3: (TS23, RNA in situ) PMID:21267068
- Kcnmb4 (potassium large conductance calcium-activated channel, subfamily M, beta member 4): (TS23, RNA in situ) PMID:21267068
- Irx2 (Iroquois homeobox 2): (TS23, RNA in situ) PMID:21267068
- Rcn2: (TS23, RNA in situ) PMID:21267068
- Cxcr4: (TS23, RNA in situ) PMID:21267068
- Gm382 (predicted gene 382): (TS23, RNA in situ) PMID:21267068
- Gm5648: (TS23, RNA in situ) PMID:21267068
- Rrm1 (ribonucleotide reductase M1): (TS23, RNA in situ) PMID:21267068
- Nipsnap2: (TS23, RNA in situ) PMID:21267068
- Ago1: (TS23, RNA in situ) PMID:21267068
- C230071H18Rik: (TS23, RNA in situ) PMID:21267068
- Rfx2: (TS23, RNA in situ) PMID:21267068
- H1f3: (TS23, RNA in situ) PMID:21267068
- Lrrn1: (TS23, RNA in situ) PMID:21267068
- Ctbs: (TS23, RNA in situ) PMID:21267068
- Pif1: (TS23, RNA in situ) PMID:21267068
- Myo10: (TS23, RNA in situ) PMID:21267068
- Hsd11b2: (TS23, RNA in situ) PMID:21267068
- Msx3: (TS23, RNA in situ) PMID:21267068
- Rad51: (TS23, RNA in situ) PMID:21267068
- Tgif2: (TS23, RNA in situ) PMID:21267068
- Aldh1l1: (TS23, RNA in situ) PMID:21267068
- Rfx4: (TS23, RNA in situ) PMID:21267068
- Otof: (TS23, RNA in situ) PMID:21267068
- Pter: (TS23, RNA in situ) PMID:21267068
- Lrp4: (TS23, RNA in situ) PMID:21267068
- Spdl1: (TS23, RNA in situ) PMID:21267068
- Ide: (TS23, RNA in situ) PMID:21267068
- Fkbp1a: (TS23, RNA in situ) PMID:21267068
- Pou3f3: (TS23, RNA in situ) PMID:21267068
- Nasp: (TS23, RNA in situ) PMID:21267068
- Mcc: (TS23, RNA in situ) PMID:21267068
- Asf1b: (TS23, RNA in situ) PMID:21267068
- Gnai2: (TS23, RNA in situ) PMID:21267068
- Ckm: (TS23, RNA in situ) PMID:21267068
- Nherf1: (TS23, RNA in situ) PMID:21267068
- Cand2: (TS23, RNA in situ) PMID:21267068
- Pcca: (TS23, RNA in situ) PMID:21267068
- Adgrv1 (adhesion G protein-coupled receptor V1): (TS23, RNA in situ) PMID:21267068
- H1f5: (TS23, RNA in situ) PMID:21267068
- Prox1: (TS23, RNA in situ) PMID:21267068
- Smc2: (TS23, RNA in situ) PMID:21267068
- Fam110d: (TS23, RNA in situ) PMID:21267068
- Itgb8: (TS23, RNA in situ) PMID:21267068
- Sox2: (TS23, RNA in situ) PMID:21267068
- Ltbp3: (TS23, RNA in situ) PMID:21267068
- Psmd13: (TS23, RNA in situ) PMID:21267068
- Dhcr24 (24-dehydrocholesterol reductase): (TS23, RNA in situ) PMID:21267068
- Actl6a (actin-like 6A): (TS23, RNA in situ) PMID:21267068
- Fzd9: (TS23, RNA in situ) PMID:21267068
- Chmp2b (charged multivesicular body protein 2B): (TS23, RNA in situ) PMID:21267068
- Efnb1: (TS23, RNA in situ) PMID:21267068
- Meis1: (TS23, RNA in situ) PMID:21267068
- Fgf15: (TS23, RNA in situ) PMID:21267068
- Abcd2: (TS23, RNA in situ) PMID:21267068
- Hadh: (TS23, RNA in situ) PMID:21267068
- Cdc20: (TS23, RNA in situ) PMID:21267068
- Notch2: (TS23, RNA in situ) PMID:21267068
- Sox1: (TS23, RNA in situ) PMID:21267068
- Ccn2: (TS23, RNA in situ) PMID:21267068
- Rdh5: (TS23, RNA in situ) PMID:21267068
- Slc27a1: (TS23, RNA in situ) PMID:21267068
- Zscan26: (TS23, RNA in situ) PMID:21267068
- Zic1: (TS23, RNA in situ) PMID:21267068
- Lmcd1: (TS23, RNA in situ) PMID:21267068
- Crym: (TS23, RNA in situ) PMID:21267068
- Robo3: (TS23, RNA in situ) PMID:21267068
- Ext1: (TS23, RNA in situ) PMID:21267068
- Ephb1: (TS23, RNA in situ) PMID:21267068
- Gpc4 (glypican 4): (TS23, RNA in situ) PMID:21267068
- Pdgfc: (TS23, RNA in situ) PMID:21267068
- Ptf1a: (TS23, RNA in situ) PMID:21267068
- Rilpl1 (Rab interacting lysosomal protein-like 1): (TS23, RNA in situ) PMID:21267068
- Gabrd: (TS23, RNA in situ) PMID:21267068
- Cntn1: (TS23, RNA in situ) PMID:21267068
- Gcsh (glycine cleavage system protein H (aminomethyl carrier)): (TS23, RNA in situ) PMID:21267068
- Scrt2: (TS23, RNA in situ) PMID:21267068
- Iars1: (TS23, RNA in situ) PMID:21267068
- Abat: (TS23, RNA in situ) PMID:21267068
- Pcna: (TS23, RNA in situ) PMID:21267068
- Ackr4: (TS23, RNA in situ) PMID:21267068
- Zfp219: (TS23, RNA in situ) PMID:21267068
- Pbk: (TS23, RNA in situ) PMID:21267068
- Bub1b (BUB1B, mitotic checkpoint serine/threonine kinase): (TS23, RNA in situ) PMID:21267068
- Mybl2: (TS23, RNA in situ) PMID:21267068
- Slc39a1: (TS23, RNA in situ) PMID:21267068
- Ppt1: (TS23, RNA in situ) PMID:21267068
- Pdpn: (TS23, RNA in situ) PMID:21267068
- Fat3: (TS23, RNA in situ) PMID:21267068
- Thsd7a: (TS23, RNA in situ) PMID:21267068
- Cpap: (TS23, RNA in situ) PMID:21267068
- Plekha7: (TS23, RNA in situ) PMID:21267068
- Irx1: (TS23, RNA in situ) PMID:21267068
- Ckb: (TS23, RNA in situ) PMID:21267068
- Nckap5: (TS23, RNA in situ) PMID:21267068
- Tonsl: (TS23, RNA in situ) PMID:21267068
- Gsta4: (TS23, RNA in situ) PMID:21267068
- Hmgb2: (TS23, RNA in situ) PMID:21267068
- Sall1: (TS23, RNA in situ) PMID:21267068
- Xpnpep2: (TS23, RNA in situ) PMID:21267068
- Mlc1: (TS23, RNA in situ) PMID:21267068
- Smc4: (TS23, RNA in situ) PMID:21267068
- Chrna3: (TS23, RNA in situ) PMID:21267068
- H2az2: (TS23, RNA in situ) PMID:21267068
- Rgma: (TS23, RNA in situ) PMID:21267068
- Tmem47: (TS23, RNA in situ) PMID:21267068
- Reep3: (TS23, RNA in situ) PMID:21267068
- Nedd9: (TS23, RNA in situ) PMID:21267068
- Supt16: (TS23, RNA in situ) PMID:21267068
- Slc30a3: (TS23, RNA in situ) PMID:21267068
- Nhlh1: (TS23, RNA in situ) PMID:21267068
- Mib1: (TS23, RNA in situ) PMID:21267068
- Gjc1: (TS23, RNA in situ) PMID:21267068
- Il12rb2: (TS23, RNA in situ) PMID:21267068
- Dab1: (TS23, RNA in situ) PMID:21267068
- H1f6: (TS23, RNA in situ) PMID:21267068
- Mpdz: (TS23, RNA in situ) PMID:21267068
- Myo1b: (TS23, RNA in situ) PMID:21267068
- Gpam: (TS23, RNA in situ) PMID:21267068
- Grb10: (TS23, RNA in situ) PMID:21267068
- Fam167a: (TS23, RNA in situ) PMID:21267068
- Smoc1: (TS23, RNA in situ) PMID:21267068
- Klhl5: (TS23, RNA in situ) PMID:21267068
- Specc1: (TS23, RNA in situ) PMID:21267068
- Ezr: (TS23, RNA in situ) PMID:21267068
- Kif1b: (TS23, RNA in situ) PMID:21267068
- Sdf2l1: (TS23, RNA in situ) PMID:21267068
- Drc3: (TS23, RNA in situ) PMID:21267068
- Dach1: (TS23, RNA in situ) PMID:21267068
- Il17rd: (TS23, RNA in situ) PMID:21267068
- Tctn2 (tectonic family member 2): (TS23, RNA in situ) PMID:21267068
- Brip1 (BRCA1 interacting protein C-terminal helicase 1): (TS23, RNA in situ) PMID:21267068
- Epha3: (TS23, RNA in situ) PMID:21267068
- Ncapg: (TS23, RNA in situ) PMID:21267068
- Gli2: (TS23, RNA in situ) PMID:21267068
- Psme3: (TS23, RNA in situ) PMID:21267068
- Prim2: (TS23, RNA in situ) PMID:21267068
- Dll1: (TS23, RNA in situ) PMID:21267068
- Trmt10c: (TS23, RNA in situ) PMID:21267068
- Gdf10: (TS23, RNA in situ) PMID:21267068
- Shc3: (TS23, RNA in situ) PMID:21267068
- Slc6a5: (TS23, RNA in situ) PMID:21267068
- Exo1: (TS23, RNA in situ) PMID:21267068
- Igsf8: (TS23, RNA in situ) PMID:21267068
- Timp4: (TS23, RNA in situ) PMID:21267068
- Prex1: (TS23, RNA in situ) PMID:21267068
- Mgst1: (TS23, RNA in situ) PMID:21267068
- Gsap: (TS23, RNA in situ) PMID:21267068
- Tnc: (TS23, RNA in situ) PMID:21267068
- Gpm6b: (TS23, RNA in situ) PMID:21267068
- Metrn: (TS23, RNA in situ) PMID:21267068
- Smad5: (TS23, RNA in situ) PMID:21267068
- Ecm2: (TS23, RNA in situ) PMID:21267068
- Notch1: (TS23, RNA in situ) PMID:21267068
- Cpt1a: (TS23, RNA in situ) PMID:21267068
- Lrp2: (TS23, RNA in situ) PMID:21267068
- Mn1: (TS23, RNA in situ) PMID:21267068
- Pvalb: (TS23, RNA in situ) PMID:21267068
- Nid1: (TS23, RNA in situ) PMID:21267068
- Tead2 (TEA domain family member 2): (TS23, RNA in situ) PMID:21267068
- Erbb2: (TS23, RNA in situ) PMID:21267068
- Sox8: (TS23, RNA in situ) PMID:21267068
- Vit: (TS23, RNA in situ) PMID:21267068
- Crebzf (CREB/ATF bZIP transcription factor): (TS23, RNA in situ) PMID:21267068
- Spice1: (TS23, RNA in situ) PMID:21267068
- Dpyd: (TS23, RNA in situ) PMID:21267068
- Cdca3: (TS23, RNA in situ) PMID:21267068
- Rps27l: (TS23, RNA in situ) PMID:21267068
- Tspan7: (TS23, RNA in situ) PMID:21267068
- Tfap2b: (TS23, RNA in situ) PMID:21267068
